Petaurista elegans: curated Gene Ontology annotations
Source: UniProt-GOA
Evidence codes: ISS sequence or structural similarity

mitochondrial inner membrane (cellular component, GO:0005743)
- MT-CYB (Cytochrome b): located in, ISS
